Spondyloepimetaphyseal dysplasia, Shohat type
Homo sapiens, Orphanet rare diseases and associated genes

Spondyloepimetaphyseal dysplasia congenita, Shohat type is characterized by severely disproportionate short stature, short limbs, small chest, short neck, thin lips, severe lumbar lordosis, marked genu varum, joint laxity, distended abdomen, mild hepatomegaly and splenomegaly.

Identifier: ORPHA:93352
Parent terms: is a Spondyloepiphyseal dysplasia and spondyloepimetaphyseal dysplasia

Associated genes (1):
- DDRGK1 (DDRGK domain containing 1): disease-causing germline mutation(s) (loss of function), PMID:28263186
